TMEM106C (Homo sapiens): relations recorded in curated interaction databases

TMEM106C interacts with ADAM33 (BioGRID) [PMID 32296183]; AIG1 (IntAct/BioGRID) [PMID 32296183]; ASIC4 (BioGRID) [PMID 33961781]; ATP1B4 (BioGRID) [PMID 33961781]; BNIP3 (IntAct/BioGRID) [PMID 32296183]; BTNL2 (BioGRID) [PMID 33961781]; C14orf180 (IntAct/BioGRID) [PMID 32296183]; CANX (IntAct/BioGRID) [PMID 29568061]; CD1B (BioGRID) [PMID 33961781]; CD3E (BioGRID) [PMID 33961781]; CHRNB2 (BioGRID) [PMID 33961781]; CLDN19 (IntAct/BioGRID) [PMID 32296183]; CMTM7 (IntAct/BioGRID) [PMID 32296183]; CTXN3 (IntAct/BioGRID) [PMID 32296183]; CXCL9 (IntAct/BioGRID) [PMID 32296183]; DUOXA2 (BioGRID) [PMID 33961781]; EDDM3B (IntAct/BioGRID) [PMID 32296183]; FAXDC2 (IntAct/BioGRID) [PMID 32296183]; GOSR2 (IntAct/BioGRID) [PMID 32296183]; GP9 (BioGRID) [PMID 33961781]; HACD1 (IntAct/BioGRID) [PMID 32296183]; HLA-C (BioGRID) [PMID 33961781]; HLA-DPA1 (BioGRID) [PMID 33961781]; HLA-DPB1 (BioGRID) [PMID 33961781]; HLA-DQB1 (BioGRID) [PMID 33961781].
TMEM106C interacts with HLA-DRA (BioGRID) [PMID 33961781]; HLA-DRB1 (BioGRID) [PMID 33961781]; IGFBP5 (IntAct/BioGRID) [PMID 32296183]; ITM2C (BioGRID) [PMID 33961781]; JAGN1 (IntAct/BioGRID) [PMID 32296183]; KRT31 (IntAct/BioGRID) [PMID 25416956, 32296183]; KRTAP10-3 (BioGRID) [PMID 25416956]; MAL (IntAct/BioGRID) [PMID 32296183]; MARCHF2 (IntAct/BioGRID) [PMID 32296183]; MYADM (IntAct/BioGRID) [PMID 32296183]; NCEH1 (BioGRID) [PMID 33961781]; NKG7 (IntAct/BioGRID) [PMID 32296183]; NRSN1 (IntAct/BioGRID) [PMID 32296183]; PGA4 (IntAct/BioGRID) [PMID 32296183]; PLN (IntAct/BioGRID) [PMID 32296183]; PLP1 (IntAct/BioGRID) [PMID 32296183]; PLPP6 (IntAct/BioGRID) [PMID 32296183]; POMK (IntAct/BioGRID) [PMID 32707033]; PTTG1IP (IntAct/BioGRID) [PMID 32296183]; RAB7A (BioGRID) [PMID 34432599]; RPN1 (BioGRID) [PMID 34079125]; RPRM (IntAct/BioGRID) [PMID 32296183]; SEC22A (IntAct/BioGRID) [PMID 32296183]; SERP2 (IntAct/BioGRID) [PMID 32296183]; SFTPC (IntAct/BioGRID) [PMID 32296183].
TMEM106C interacts with SLURP1 (BioGRID) [PMID 33961781]; SMAGP (IntAct/BioGRID) [PMID 32296183]; SSR1 (BioGRID) [PMID 34079125]; STYK1 (IntAct/BioGRID) [PMID 32707033]; TGOLN2 (BioGRID) [PMID 35696571]; TMEM106A (IntAct/BioGRID) [PMID 32296183, 33961781]; TMEM106B (IntAct/BioGRID) [PMID 32296183, 35271311]; TMEM11 (IntAct/BioGRID) [PMID 32296183]; TMEM218 (IntAct/BioGRID) [PMID 32296183]; TMEM35A (IntAct/BioGRID) [PMID 32296183]; TMEM97 (IntAct/BioGRID) [PMID 32296183]; TOR3A (BioGRID) [PMID 33961781]; TSPAN33 (IntAct/BioGRID) [PMID 32296183]; UPK2 (IntAct/BioGRID) [PMID 32296183]; VAMP5 (IntAct/BioGRID) [PMID 32296183]; YIPF6 (IntAct/BioGRID) [PMID 32296183]; ZACN (BioGRID) [PMID 33961781]; ZFPL1 (IntAct/BioGRID) [PMID 32296183].